Organism: Homo sapiens
Source: Enrichr library Rare Diseases AutoRIF Gene Lists
Set type: genes associated with a disease
Resource: https://amp.pharm.mssm.edu/geneshot/

Genes (9):
DUX4, GNAL, LAMA1, PTPN2, SCD, SMCHD1, TWSG1, TYMS, USP14

Gene set: Chromosome 18p deletion syndrome
